Organism: Homo sapiens
Source: miEAA, miRPathDB GO Biological process mature

microRNAs (6):
hsa-miR-135a-5p hsa-miR-190a-3p hsa-miR-144-5p hsa-miR-1277-5p hsa-miR-651-3p hsa-miR-27a-3p

microRNA set: mRNA destabilization
